Organism: Homo sapiens
Source: Gene Ontology annotations
Aspect: biological process
Evidence codes: IDA direct assay; IEA electronic annotation; IMP mutant phenotype; ISS sequence or structural similarity

Genes annotated directly (6):
- CAV1 (caveolin 1): involved in, ISS
- ABCD2 (ATP binding cassette subfamily D member 2): involved in, IEA
- ABCD1 (ATP binding cassette subfamily D member 1): involved in, IEA
- PANK2 (pantothenate kinase 2): acts upstream of, IMP PMID:22221393
- PPARA (peroxisome proliferator activated receptor alpha): involved in, IDA PMID:19955185
- PRKAG2 (protein kinase AMP-activated non-catalytic subunit gamma 2): involved in, IMP PMID:15877279

Further genes annotated to more specific terms (101):
ABCB11, ACACB, ACADL, ACADVL, ADIPOQ, AKT1, AKT2, ANGPTL4, APOA4, APOA5, APOC1, APOC2, APOC3, APPL2, AVP, AVPR1A, BCKDK, BRCA1, CD74, CEACAM1, COP1, CPT1A, CYP7A1, DCAF5, DGAT2,
EDN1, EDN2, EIF6, ELOVL5, ERLIN1, ERLIN2, ETFBKMT, FABP3, FABP5, GDF15, GHSR, GIP, GPIHBP1, IL1B, INS, IRS1, IRS2, KAT2B, KIF12, KLHL25, LONP2, LPGAT1, MFSD2A, MID1IP1, MIR132,
MIR182, MIR185, MIR204, MIR30C1, MIR33A, MIR342, MIR548P, MIR766, MIR96, MLXIPL, MLYCD, MTLN, NCOR1, NME1, NR1H2, NR1H3, PDK1, PDK2, PDK3, PDK4, PDP1, PDPR, PGK1, PIBF1, PLA2G3,
PLAA, PLIN5, PPARD, PPARG, PPARGC1A, PTGS2, SIRT1, SIRT2, SIRT4, SLC22A13, SLC45A3, SOX9, TPK1, TRIB3, TWIST1, TYSND1, UBR4, UGT1A1, UGT1A10, UGT1A3, UGT1A4, UGT1A6, UGT1A7, UGT1A8, UGT1A9,
WDTC1

GO term: regulation of fatty acid metabolic process
Any process that modulates the frequency, rate or extent of the chemical reactions and pathways involving fatty acids.
Identifier: GO:0019217
Synonyms: regulation of fatty acid metabolism
Parent terms: is a regulation of ketone metabolic process; is a regulation of lipid metabolic process; is a regulation of small molecule metabolic process
Regulates: regulates fatty acid metabolic process
Child terms with annotated genes: regulation of fatty acid biosynthetic process (58); negative regulation of fatty acid metabolic process (47); positive regulation of fatty acid metabolic process (42); regulation of fatty acid oxidation (31); regulation of acyl-CoA biosynthetic process (10)
